ZNF414 (zinc finger protein 414)
Homo sapiens, ChEA3 tissue library, brain

Content: genes co-expressed with the factor in samples of this tissue

Co-expressed genes (300):
BTN3A2, KLLN, TNFSF13B, PLEKHA3, NABP1, GBP1P1, WASF2, RP11-38O23.4, VN1R8P, PAQR5, SHOX, RP5-964H19.2, RP11-354K4.1, SLC4A1, LCMT2, MARVELD2, MSR1, AQP10, PPP1R3A, FGF8, CTD-2062F14.2, PPM1N, ZNF302, DNMT3A, RPS6KA6,
SAXO1, ZNF688, ITGAX, RP11-536C10.14, MS4A2, OR2AT1P, DAW1, KAT7, CHST5, PCDHGA10, LIPH, RP11-703I16.3, ZNG1C, RP11-113I24.1, RPSAP48, FFAR2, IRF2BPL, RP11-208C17.4, CFAP251, MRPL50P1, LRRC69, SLC25A48, DNASE1, RP4-789D17.4, SIX3,
DMRTB1, ECM1P2, BTBD7P1, CNNM2, SPG7, SP100, RP11-154D6.2, GDPGP1, SLC60A2P1, RP1-69B13.2, MIX23, NKX3-1, RPL7AP61, RP11-184C23.4, RNF122, SCYL3, PTGIR, KCNJ2, CDC42SE1, LYPD4, SAG, RP5-928E24.4, PITX1, MACC1, NANOGP2,
VDAC1P8, AC002429.5, KCNJ15, IGHV3-21, AC008686.1, RP11-665E10.3, SLC2A4, RP11-567B20.1, GCM1, AC004062.2, RPL12P46, RP5-905H7.4, NOG, USP9YP20, CEND1P1, LLPHP1, AGGF1P7, DEFB108E, LRRC52, OR6C64P, IGHV3OR16-7, RP1-127L4.10, IGHVII-74-1, AC010468.3, SCGB1D1,
DPPA4, IGHV3OR16-15, USP9YP12, USP9YP18, RP11-715F10.6, RP11-129I12.3, KRTAP25-1, AC005559.3, RP11-373D7.1, CHCHD2P1, FABP5P13, YPEL5P1, CRIPTOP1, RP11-536C10.2, CDY19P, GEMIN2P1, DEFB107A, RP11-626K17.2, RP11-536P16.8, LA16C-60G3.5, RP11-101P17.14, KRTAP9-7, RP11-485B17.5, IGLV3-6, RP11-468N14.4,
CTD-2526L21.2, AF196972.10, ZNF736P2Y, USP9YP33, HMGN1P6, REXO1L4P, XGY1, RP1-43O17.2, RP11-379J13.1, MRPS17P5, OR10AK1P, CTD-2267G17.2, RARRES2P9, TRAPPC2P8, RP11-586K12.5, USP9YP8, IGHV3OR16-16, IGHVIII-76-1, MTCO3P1, CTD-2054H24.1, KRTAP9-10P, TRAPPC2P5, PNPLA4P1, OR7G15P, RP5-1021I20.7,
AC127391.3, RP11-19P22.3, IGHV7-27, LL22NC03-102D1.16, KIR2DS5, USP9YP32, USP9YP7, AC006070.12, CTD-3216D2.4, IGHV1-68, AL591704.9, RP11-143N13.4, RNF138P2, RP11-564H18.1, RP11-17E15.1, RP11-163I18.2, RP11-413N13.1, AC007967.2, RP11-864G5.8, ZYXP1, AC009121.1, Z97634.3, RP11-726G23.6, KRTAP9-11P, IGHJ2P,
CH17-184J24.3, CH17-184J24.4, CH17-220P3.1, CH17-220P3.2, CH17-220P3.3, RP11-468N14.8, HPRT1P3, RP11-1O2.2, RP11-284H12.1, IGHJ1P, ELOCP12, ELOCP6, RP11-100N3.2, IGLV3-30, ELOCP5, AC005042.1, AC006499.9, AC008622.1, AC010518.2, AC011380.1, AC012363.1, AC016734.1, AC022210.1, AC026449.1, AC055866.1,
AC063956.1, AC063956.2, AC069499.1, AC073130.2, AC098784.1, AC104581.1, AC105009.1, AL135842.1, AL138751.1, AL158839.1, AL162426.1, AL356135.1, AP001888.1, CH17-184J24.5, CR759815.1, CR847794.1, CT476828.15, CT476828.7, CT476828.8, GU182339.12, GU182339.6, GU182343.5, GU182347.12, GU182352.6, GU182354.3,
GU182354.5, GU182358.3, IGHD1-1, IGHD1-14, IGHD1-20, IGHD1-26, IGHD1-7, IGHD1OR15-1A, IGHD1OR15-1B, IGHD2-15, IGHD2-2, IGHD2-21, IGHD2-8, IGHD3-16, IGHD3-22, IGHD3-3, IGHD3-9, IGHD4-11, IGHD4-17, IGHD4-23, IGHD4-4, IGHD4OR15-4A, IGHD4OR15-4B, IGHD5-12, IGHD5-18,
IGHD5-24, IGHD5-5, IGHD5OR15-5A, IGHD5OR15-5B, IGHD6-13, IGHD6-19, IGHD6-25, IGHD6-6, IGHD7-27, IGHVIII-22-2, MICG, NMTRS-TGA3-1, RP1-66C13.2, RP11-145M9.2, RP11-157B13.10, RP11-324E6.8, RP11-467N20.8, RP4-655C5.7, RP6-166C19.18, RP6-166C19.23, TEX28P1, TEX28P2, TRBD1, TRDD1, TRDD2,
TRDD3, USP9YP24, VN1R105P, WI2-1043J20.1, XXBAC-BCX105G6.11, ZNF736P12Y, GU182353.5, GU182355.5, IGHD2OR15-2A, IGHD2OR15-2B, RP11-1437A8.2, IGHVII-67-1, RP11-31A23.1, AC010141.6, RP11-395E19.5, GU182360.3, OFD1P13Y, KRT18P53, ELOCP10, ELOCP34, AL049872.1, RP11-586K12.7, REXO1L9P, TSPY18P, TSPY19P
